Organism: Mus musculus
Source: RegNetwork

Targets (2):
Fos, Pml

Regulator: Agap3 (ArfGAP with GTPase domain, ankyrin repeat and PH domain 3)
